Organism: Xenopus tropicalis
Source: Alliance of Genome Resources disease annotations
Evidence codes: IEA electronic annotation

Associated genes (1):
- ethe1: implicated via orthology, IEA based on CG30022 (Dme), ETHE1 (Hsa), Ethe1 (Mmu)

Disease: ethylmalonic encephalopathy
A mitochondrial metabolism disease that is characterized by neurodevelopmental delay and regression, prominent pyramidal and extrapyramidal signs, recurrent petechiae, orthostatic acrocyanosis, and chronic diarrhea; it has material basis in homozygous or compound heterozygous mutation in the ETHE1 gene, which encodes a mitochondrial matrix protein, on chromosome 19q13.
Identifier: DOID:0060640
Synonyms: EE; encephalopathy, petechiae, and ethylmalonic aciduria; Epema Syndrome; syndrome of encephalopathy, petechiae, and ethylmalonic aciduria
Parent terms: is a mitochondrial metabolism disease
